Organism: Homo sapiens
Source: miEAA, NPInter mature

microRNAs (32):
- hsa-miR-520c-3p
- hsa-miR-30b-3p
- hsa-miR-765
- hsa-miR-708-3p
- hsa-miR-4277
- hsa-miR-194-5p
- hsa-miR-526a-5p
- hsa-miR-519b-3p
- hsa-miR-29b-2-5p
- hsa-miR-523-3p
- hsa-miR-30e-3p
- hsa-miR-522-3p
- hsa-miR-541-3p
- hsa-miR-2110
- hsa-miR-4261
- hsa-miR-3127-5p
- hsa-miR-181a-2-3p
- hsa-miR-30a-3p
- hsa-miR-802
- hsa-miR-654-3p
- hsa-miR-519c-3p
- hsa-miR-518e-3p
- hsa-miR-518f-3p
- hsa-miR-30d-3p
- hsa-miR-518d-3p
- hsa-miR-28-3p
- hsa-miR-3173-3p
- hsa-miR-96-3p
- hsa-miR-1266-5p
- hsa-miR-519a-3p
- hsa-miR-382-3p
- hsa-miR-30c-1-3p

microRNA set: RELL1
